Kinase: ILK (integrin linked kinase)
Species: Homo sapiens
Database: KEA3, STRING.bind library
Content: physical partners from STRING

Interacting proteins (70):
- A1BG-AS1 (A1BG antisense RNA 1)
- ACTN1 (actinin alpha 1)
- ADAM12 (ADAM metallopeptidase domain 12)
- ARHGEF7 (Rho guanine nucleotide exchange factor 7)
- CASP9 (caspase 9)
- CDC37 (cell division cycle 37, HSP90 cochaperone)
- DCTN1 (dynactin subunit 1)
- DLG4 (discs large MAGUK scaffold protein 4)
- DVL1 (dishevelled segment polarity protein 1)
- ELMO2 (engulfment and cell motility 2)
- EPHA1 (EPH receptor A1)
- ESR1 (estrogen receptor 1)
- FERMT1 (FERM domain containing kindlin 1)
- GAK (cyclin G associated kinase)
- GIT2 (GIT ArfGAP 2)
- GRIA1 (glutamate ionotropic receptor AMPA type subunit 1)
- HSP90AA1 (heat shock protein 90 alpha family class A member 1)
- HSPA8 (heat shock protein family A (Hsp70) member 8)
- ILKAP (ILK associated serine/threonine phosphatase)
- IQGAP1 (IQ motif containing GTPase activating protein 1)
- IRS4 (insulin receptor substrate 4)
- ITGA3 (integrin subunit alpha 3)
- ITGA5 (integrin subunit alpha 5)
- ITGA6 (integrin subunit alpha 6)
- ITGA7 (integrin subunit alpha 7)
- ITGA8 (integrin subunit alpha 8)
- ITGAV (integrin subunit alpha V)
- ITGB1 (integrin subunit beta 1)
- ITGB2 (integrin subunit beta 2)
- ITGB3 (integrin subunit beta 3)
- ITGB4 (integrin subunit beta 4)
- ITGB5 (integrin subunit beta 5)
- ITGB6 (integrin subunit beta 6)
- ITGB7 (integrin subunit beta 7)
- ITGB8 (integrin subunit beta 8)
- ITGBL1 (integrin subunit beta like 1)
- LDB3 (LIM domain binding 3)
- LIMD2 (LIM domain containing 2)
- LIMS1 (LIM zinc finger domain containing 1)
- LIMS2 (LIM zinc finger domain containing 2)
- LIMS3 (LIM zinc finger domain containing 3)
- LIMS4 (LIM zinc finger domain containing 4)
- LRRK2 (leucine rich repeat kinase 2)
- MCM7 (minichromosome maintenance complex component 7)
- NCK2 (NCK adaptor protein 2)
- NPHS1 (NPHS1 adhesion molecule, nephrin)
- PARVA (parvin alpha)
- PARVB (parvin beta)
- PARVG (parvin gamma)
- PELP1 (proline, glutamate and leucine rich protein 1)
- POLR2B (RNA polymerase II subunit B)
- POP7 (POP7 ribonuclease P/MRP subunit)
- PRKDC (protein kinase, DNA-activated, catalytic subunit)
- PXN (paxillin)
- RAF1 (Raf-1 proto-oncogene, serine/threonine kinase)
- RHOG (ras homolog family member G)
- RHOT1 (ras homolog family member T1)
- RHOT2 (ras homolog family member T2)
- RICTOR (RPTOR independent companion of MTOR complex 2)
- RSU1 (Ras suppressor protein 1)
- SYN1 (synapsin I)
- SYNPO2 (synaptopodin 2)
- TGFB1I1 (transforming growth factor beta 1 induced transcript 1)
- TIMM50 (translocase of inner mitochondrial membrane 50)
- TLN1 (talin 1)
- TMEM203 (transmembrane protein 203)
- TNS1 (tensin 1)
- USH2A (usherin)
- ZNF568 (zinc finger protein 568)
- ZYX (zyxin)
